Disease: anthracosis
Species: Homo sapiens
Database: Rat Genome Database disease ontology annotations
Description: A pneumoconiosis that is characterized by deposition of carbon or coal dust in the lung parenchyma leading to the formation of black nodules and emphysema.
Identifier: DOID:10327
Synonyms: anthracoses; black lung; black lung disease; black lung diseases; Black Lungs; Coal Miner's Lung
Parent terms: is a pneumoconiosis
Evidence codes: EXP inferred from experiment

Genes annotated directly (8):
- FLACC1 (flagellum associated containing coiled-coil domains 1): EXP from CTD PMID:29394417
- FNBP1P1 (formin binding protein 1 pseudogene 1): EXP from CTD PMID:29394417
- TNF (tumor necrosis factor): EXP from CTD PMID:20005085
- RBM26 (RNA binding motif protein 26): EXP from CTD PMID:29394417
- ATP1A4 (ATPase Na+/K+ transporting subunit alpha 4): EXP from CTD PMID:29394417
- IL1RN (interleukin 1 receptor antagonist): EXP from CTD PMID:20005085
- IL1A (interleukin 1 alpha): EXP from CTD PMID:20005085
- IL1B (interleukin 1 beta): EXP from CTD PMID:20005085
